# brain development

Organism: Homo sapiens
Source: Harmonizome dataset GO Biological Process Annotations 2023
Set type: biological process
Association: gene-biological process associations from curated gene annotations
Measurement: association by literature curation

The process whose specific outcome is the progression of the brain over time, from its formation to the mature structure. Brain development begins with patterning events in the neural tube and ends with the mature structure that is the center of thought and emotion. The brain is responsible for the coordination and control of bodily activities and the interpretation of information from the senses (sight, hearing, smell, etc.). (Gene Ontology, GO_0007420)

Genes (170):
ABCB6, ADGRG1, ADGRL2, ADGRL3, AFF2, AFG2A, AGTR2, AIM2, AMIGO1, AMIGO2, AMIGO3, ANAPC7, APEX1, APOD, ARNT2, ATXN1, B3GNT5, BAG6, BBS2, BBS4, BPTF, CA10, CADM2, CCL14, CDH2,
CDK5R1, CDK5R2, CDK5RAP1, CDK5RAP2, CDK5RAP3, CENPF, CHD8, CIC, CLN5, CNTN1, CNTN4, CNTN5, CNTNAP2, COL4A1, CTNNA2, CTNS, CX3CR1, CXCR4, DDIT4, DHX37, DLX2, DMBX1, DNAJC30, DSCAML1, EEF1AKMT4-ECE2,
EGR2, EML1, EMX1, EMX2, EOMES, EPHA7, FBXW11, FLNB, FOXG1, FOXJ1, FOXR1, GIT1, GIT2, GRHL2, GRIN1, GRIN2A, GRIN2B, GRIN2C, GRIN2D, HES5, HESX1, HSPG2, IER3IP1, JHY, KDM4B,
LMTK1, MACROH2A2, MAP1S, MAST1, MATCAP1, MDGA1, MEIS1, MEIS2, MEIS3P1, MEIS3P2, MFSD2A, MINK1, MKKS, NCOA6, NDRG4, NDUFS4, NES, NF1, NFASC, NFIB, NIPBL, NKX2-1, NKX2-2, NNAT, NRCAM,
PAFAH1B1, PAFAH1B2, PAFAH1B3, PAX2, PBX1, PBX2P1, PBX3, PBX4, PCDH18, PHF8, PHGDH, PITPNM1, PLXNB2, POMK, POU6F1, PPT1, PROX1, PTCH1, PTEN, PTPN11, QARS1, RAB18, RAB3GAP1, RAPGEF2, RBBP4,
RBBP7, RELN, ROBO2, ROGDI, RTN1, RTN3, RTN4, SCTR, SETD1A, SHANK3, SHROOM2, SHROOM4, SIX3, SLC23A2, SLC6A17, SLC6A4, SMARCA1, SMG9, SOX6, SPEF2, SYNJ1, SYNJ2, TBC1D23, TBR1, TGFBR2,
TMX2, TUBGCP2, UBE3A, UFC1, UFM1, UGP2, UTP3, VAX1, VAX2, VCX, VCX2, VCX3A, VCX3B, VCY, VPS51, ZFHX2, ZFHX3, ZIC1, ZIC2, ZNF335

Link: http://amigo.geneontology.org/amigo/term/GO_0007420
